Set: PMC7339231-JCMM-24-7214.nxml--Up Regulated microRNAs
Species: Homo sapiens
Database: Enrichr library Rummagene signatures
Study: PMC7339231
Set type: gene sets mined from supplementary tables of open-access papers
Resource: https://rummagene.com/

Labelled up (27):
- RAP1B (RAP1B, member of RAS oncogene family)
- DKK3 (dickkopf Wnt signaling pathway inhibitor 3)
- ABCC1 (ATP binding cassette subfamily C member 1 (ABCC1 blood group))
- MCL1 (MCL1 apoptosis regulator, BCL2 family member)
- IGF1R (insulin like growth factor 1 receptor)
- BCL2 (BCL2 apoptosis regulator)
- CDKN1C (cyclin dependent kinase inhibitor 1C)
- SFRP1 (secreted frizzled related protein 1)
- SMAD3 (SMAD family member 3)
- RAP1BL (RAP1B like (pseudogene))
- VIM (vimentin)
- MAPK1 (mitogen-activated protein kinase 1)
- CEBPB (CCAAT enhancer binding protein beta)
- TPD52 (tumor protein D52)
- GALNT7 (polypeptide N-acetylgalactosaminyltransferase 7)
- NPNT (nephronectin)
- ITGA6 (integrin subunit alpha 6)
- PTEN (phosphatase and tensin homolog)
- ROCK2 (Rho associated coiled-coil containing protein kinase 2)
- CD44 (CD44 molecule (IN blood group))
- CDK6 (cyclin dependent kinase 6)
- PAFAH1B1 (platelet activating factor acetylhydrolase 1b regulatory subunit 1)
- MMP16 (matrix metallopeptidase 16)
- DAB2IP (DAB2 interacting protein)
- NOTCH1 (notch receptor 1)
- H2AX (H2A.X variant histone)
- RECK (reversion inducing cysteine rich protein with kazal motifs)
